Top 500 down genes for SARS-CoV-2 infection in Rhesus macaques at Group 1 dose in PBMCs at 14 DPI from GSE156701
Homo sapiens, Enrichr library COVID-19 Related Gene Sets 2021

Study: GSE156701
Set type: gene sets from coronavirus studies: infection signatures, host interactors and screen hits
Resource: https://maayanlab.cloud/covid19/

Genes (452):
AAAS, ABCA3, ABCA5, ABHD14A, ABI2, ABLIM2, ACAD8, ACTN3, ADAMTS10, ADAT3, ADM5, AEBP1, AFAP1L2, AIG1, ALDH1L2, ALG9, ALKBH4, ANGEL1, ANO8, AP1S1, AP1S3, APBA1, APBA2, APRT, ARHGEF39,
ARL6IP4, ARSD, ARVCF, ASIP, ATG4D, ATG9B, ATRAID, ATRIP, AXIN2, B3GAT3, B9D1, BACE1, BCAT2, BEX4, BNIP3, BOD1, BRMS1L, BZW2, CA6, CAMK4, CAMSAP1, CAPS, CATSPERG, CBY1, CCDC106,
CCDC150, CCDC86, CCL15, CD247, CD27, CD320, CD3D, CD3E, CD3G, CD6, CDK2AP1, CDK3, CEND1, CEP78, CGREF1, CHCHD10, CHCHD6, CHML, CHRNA9, CINP, CIRBP, CISD3, CISH, CLYBL, CMC1,
CMSS1, CNNM2, COMMD10, COMMD9, COPRS, COPS3, COPS8, COQ4, COX5A, CREB3L4, CRTAP, CUTA, DBNDD2, DCAF13, DCTD, DCTPP1, DCXR, DDB2, DENND6B, DHX33, DIMT1, DNAJC30, DNM1, DRC8, DTX3,
DUS1L, DUSP12, DUSP2, DUSP23, DUSP8, DVL1, DYRK2, EBI3, EDARADD, EEIG1, EIF2B4, EIF3F, ELP4, EMG1, EML5, EOGT, EPS8L1, ERI1, ERRFI1, EXOSC5, EXTL2, F10, FAM185A, FASLG, FASTKD3,
FBL, FBXO44, FBXW4, FCF1, FDX1, FDXACB1, FER1L5, FGFBP2, FITM2, FIZ1, FKBP14, FLYWCH1, FLYWCH2, FOSB, GALT, GAMT, GAS1, GCAT, GFER, GFI1, GGH, GGT7, GLS2, GLT8D2, GPR171,
GSTZ1, GTF2F2, GTF3C6, HABP4, HAS3, HCST, HEMK1, HEMK2, HINT2, HOXB6, HSD17B10, IL11RA, INTS10, IPO9, IPPK, ISCA2, ITM2A, ITPA, JMJD4, KCNG2, KCNJ14, KCNMB1, KCP, KHK, KIF5C,
KIFAP3, KLF12, KLHL32, KLRF1, KLRG1, KRTCAP2, KRTCAP3, L3HYPDH, LGALS1, LIME1, LRRC42, LSM6, LYRM7, MAF, MAFF, MANBAL, MAP3K10, MAPDA, MARCKSL1, MATK, MBD3, MBOAT4, MCM8, MDH1, MEIS3,
METTL23, MGMT, MINPP1, MIS12, MLLT1, MOCS2, MORN4, MRPL12, MRPL4, MRPL43, MRPL9, MRPS17, MRPS35, MRPS6, MTX1, MUTYH, MVK, NAA40, NDOR1, NDUFA12, NDUFA9, NDUFAB1, NDUFB5, NDUFB8, NDUFC2,
NDUFS8, NETO2, NIF3L1, NIT2, NLN, NOP16, NOP58, NOXA1, NR1D2, NSA2, NSDHL, NTHL1, NTPCR, NUDT2, NUP43, NUP62CL, NUTF2, OSGEP, OSGEPL1, PARP2, PARS2, PATZ1, PBLD, PCOLCE, PCYT2,
PDE7B, PDK3, PDZD11, PEA15, PEX10, PEX11B, PFAS, PFDN1, PGAP3, PGBD1, PHLDA3, PID1, PIGG, PIGL, PIGP, PIK3IP1, POFUT2, POLD2, POLR1C, POLR2H, POLR2I, POLR3D, POLR3F, POLR3GL, PPARA,
PPIE, PPP1R14B, PPP2R2B, PRDM4, PRDX1, PRDX4, PRMT1, PRNP, PROZ, PRSS56, PSMD14, PTPN4, PTRH1, PTRH2, PXMP4, PYHIN1, QDPR, QTRT1, RAB26, RABEPK, RAD54L2, RALGDS, RAMP2, RASSF7, RBFOX2,
RBM3, RCC1, RFTN1, RFXANK, RHBDD2, RHOH, RIOK1, RORA, RPL28, RPP30, RPS13, RPS26, RPS6KA4, RPS8, RPUSD1, RSAD1, RTEL1, RUNX3, SAMD3, SCRIB, SDF2L1, SEC61G, SEPSECS, SFRP4, SH3PXD2A,
SIGMAR1, SIK1, SIRAL2, SIVA1, SKAP1, SLC16A11, SLC16A13, SLC25A12, SLC25A4, SLC25A43, SLC27A5, SLC2A12, SLC2A4RG, SLC35B2, SLC37A4, SLIRP, SNAP47, SNRPB, SNX16, SOCS2, SPCS1, SPICE1, SPIN3, SRM, SRRD,
SSBP2, SSBP4, SSH1, SSR3, ST7, STXBP6, SUMF2, SUMO3, SUPT3H, SURF2, TACR2, TASP1, TBP, TC2N, TEX264, TFB2M, TGIF1, THBS3, THEMIS, THNSL1, THTPA, TIGD3, TIGD6, TIMM13, TIMM21,
TIMM50, TMED9, TMEM120B, TMEM129, TMEM141, TMEM143, TMEM160, TMEM161A, TMEM204, TMEM223, TMEM238, TMEM242, TMEM258, TMEM8B, TMIGD2, TMTC2, TNFRSF10B, TNFRSF12A, TOB1, TOE1, TOMM5, TPRN, TRAF1, TRAF4, TRAIP,
TRIM52, TRIT1, TRMT112, TRMT61A, TSEN15, TTI1, TUBG1, TUBGCP5, TXN2, TXNDC15, UBA2, UBE2D4, UBE2E2, UBL4A, URM1, USB1, USP13, VASH1, VEGFB, VSIG1, WDR18, WDR35, WDR70, WWOX, YIF1A,
YRDC, ZBTB21, ZC3H7B, ZDHHC15, ZIK1, ZNF140, ZNF181, ZNF260, ZNF324, ZNF329, ZNF34, ZNF358, ZNF383, ZNF398, ZNF540, ZNF550, ZNF569, ZNF570, ZNF575, ZNF593, ZNF621, ZNF69, ZNF766, ZNF778, ZNF790,
ZNF791, ZSWIM7
